# positive regulation of myeloid progenitor cell differentiation (GO:1905455)

Organism: Mus musculus
Source: miEAA, GO Annotations indirect mature

microRNAs (6):
mmu-miR-212-3p mmu-miR-292a-5p mmu-miR-216a-5p mmu-miR-290a-5p mmu-miR-142a-3p mmu-miR-216b-5p
